# adrenal chromaffin cell differentiation

Organism: Sus scrofa
Source: Gene Ontology annotations
Aspect: biological process
Evidence codes: IEA electronic annotation

The process in which a relatively unspecialized cell acquires specialized structural and/or functional features of an adrenal chromaffin cell. An adrenal chromaffin cell is a neuroendocrine cell that stores epinephrine secretory vesicles.

Genes annotated directly (1):
- INSM1 (INSM transcriptional repressor 1): involved in, IEA

Identifier: GO:0061104
Parent terms: is a glandular epithelial cell differentiation; is a neuroendocrine cell differentiation; part of adrenal gland development
